Phenotype: Ovarian fibroma
Species: Homo sapiens
Database: Human Phenotype Ontology gene annotations
Description: The presence of a fibroma of the ovary.
Identifier: HP:0010618
Parent terms: is a Fibroma; is a Ovarian neoplasm

Genes with this phenotype in their diseases (3):
- PTCH2 (patched 2): Gorlin syndrome (ORPHA:377, occasional)
- SUFU (SUFU negative regulator of hedgehog signaling): Gorlin syndrome (ORPHA:377, occasional)
- PTCH1 (patched 1): Monosomy 9q22.3 syndrome (ORPHA:77301, very frequent); Gorlin syndrome (ORPHA:377, occasional); basal cell nevus syndrome 1 (OMIM:109400)
